Organism: Rattus norvegicus
Source: miEAA, GO Annotations indirect mature

microRNAs (1):
- rno-miR-27a-3p

microRNA set: negative regulation of leukocyte cell-cell adhesion (GO:1903038)
